CKM complex
Xenopus tropicalis, Gene Ontology annotations

Cyclin-dependent kinase complex which reversibly associates with the Mediator complex. In Saccharomyces cerevisiae it consists of SSN2, SSN3, SSN8 and SRB8.

Identifier: GO:1990508
Synonyms: CDK8 kinase module; SRB8-SRB11 complex; SRB8/9/10/11 complex
Parent terms: is a nuclear cyclin-dependent protein kinase holoenzyme complex
Aspect: cellular component
Evidence codes: IBA biological aspect of ancestor

Genes annotated directly (1):
- cdk19 (cyclin-dependent kinase 19): part of, IBA
